Phenotype: small spores
Species: Schizosaccharomyces pombe
Database: PomBase single-locus phenotype annotations
Description: A cell morphology phenotype in which spores have an abnormally low volume.
Identifier: FYPO:0000346
Synonyms: decreased spore size; reduced spore size
Parent terms: is a small cell; is a abnormal spore morphology
Child terms with annotated genes: inviable small spore (4)

Genes whose perturbation gives this phenotype (7):
- mug27 (protein kinase Mug27/Slk1): mug27delta (deletion, microscopy) PMID:18562696; mug27delta (deletion, microscopy) PMID:18397994; mug27delta (deletion, microscopy) PMID:18411246; 2 more
- mug28 (RNA-binding protein Mug28, implicated in mRNA processing): mug28delta (deletion, microscopy) PMID:16303567
- sid2 (serine/threonine protein kinase (NDR family) Sid2): sid2-250 (amino_acid_mutation, Not assayed or wild type, microscopy) PMID:18562696
- spo3 (sporulation protein Spo3): spo3delta (deletion, microscopy) PMID:18550796; spo3-S3 (unknown, Not assayed or wild type, microscopy) PMID:18397994
- syb1 (synaptobrevin family receptor): syb1-C98R (amino_acid_mutation, Knockdown, microscopy) PMID:23709180
- tht1 (nuclear membrane protein Tht1): tht1-1 (partial_amino_acid_deletion, Not assayed or wild type, microscopy) PMID:9442101
- ypt7 (GTPase Ypt7): ypt7delta (deletion, microscopy) PMID:16357443

Further genes annotated to more specific terms (4):
vps17, vps5, pik3, psy1
